Transcription factor: FOXF1 (forkhead box F1)
Species: Homo sapiens
Database: ChEA3 tissue library, lung
Content: genes co-expressed with the factor in samples of this tissue

Co-expressed genes (300):
SLC35D1, RP11-198M15.1, PCF11, RP11-691N7.6, IHO1, HNRNPA3P5, TMEM51, EI24, AC005176.2, NSUN3, TRAM1L1, NISCH, FITM2, NSMCE1, LTB4R2, ABCG5, ELOVL5, CKAP4, ARHGAP17, TM9SF1, NDUFA7, DIP2C, PMPCA, RETREG2, SPDYE9,
TCEA2, ALDH16A1, SPDYE11, DGKA, RPL30P14, CRTC1, VN1R1, FGFR1, PPP1R14D, RPL30P15, MAU2, ZNF155, CCN2, RP11-157G21.2, DYDC1, TSEN2, QPCTL, TRIM56, RP11-568K15.1, ZNF629, AP006285.1, AP006285.2, FAM86EP, MTERF4, RHOG,
CCZ1, SPDYE10, HS3ST3A1, AC009302.2, RTL8C, COL13A1, PIGG, ZSCAN20, RP11-864N7.2, APH1B, CTD-3105H18.14, MFAP1, ITGB1BP1, IRS1, FOXF2, CDH7, STARD13, RWDD2B, EFEMP2, SAG, DDR2, RP11-507M3.1, ADGRA2, SPTLC2, RP11-680E19.1,
PARVA, CLIP3, TEX11, EMILIN1, CCDC107, COL12A1, COL6A2, MYLK, ANO4, ARMC9, CD151, LPAR1, DKK3, MXRA8, FEZ2, NID2, WNT5A, C1orf198, CHRM2, ECM1, PCOLCE, NECAP2, GPN2, RP4-701O16.5, SOCS7,
PCDH18, LTBP1, CCBE1, PDGFRA, RTL8B, FOXL1, TMEM213, CA14, SCARF2, SNAI2, ANKS3, KCTD20, PXDN, RCBTB2, SEPTIN11, P4HA2, MRC2, COL6A3, SULT2A1, TBX2, LAYN, LOXL1, SALL1, FKBP7, RP11-358L22.2,
TPTE2P1, ZNF432, EHD2, NES, FBN1, CD248, FLJ42102, CLMP, C1QTNF5, TRPA1, COL1A1, COL6A1, RBM43, ADAMTS7, TBX5, BDKRB2, SYDE1, TTF1, MAP1A, FBXL18, ADAMTS2, PELO, MTCO1P22, SGCD, PDE5A,
CSDC2, BDKRB1, AL354828.2, SYNGR1, STK16, CIBAR1P2, SETD1A, P3H3, TMEM119, NPR2, SIX5, EXT1, RECK, MFGE8, ZCCHC24, ARMCX4, TWSG1, SGIP1, KLB, AGMAT, PCDHGA7, NME4, GAS6, VAT1L, HGF,
CORO6, IGFBP5, SEC23A, FBLN5, PCDHGB7, TRIR, PRRX2, MAGED4B, CWC25, SH3RF3, MTCO1P2, MYL9, GPSM1, GABRB1, CNTNAP1, NAB2, CCNQ, ANXA6, COL1A2, MAPKBP1, MAP4, PIPSL, TMTC1, GPR176, TIMP2,
ZMAT3, DSEL, ZC3H7B, DENND2A, FBXO3, SLC2A10, NTF3, ZNF469, FSTL1, TCF21, COL16A1, SLC13A4, OSBPL1A, TMEM35A, PCDHGB4, SERPINH1, TMEM158, EVA1B, COL5A1, COPZ2, TRAM2, LAMP1, FAM114A1, DRP2, SLC39A13,
PCDHGB5, HS6ST1, PCDHGC3, NFIC, KIAA0586, MMP2, BCLAF3, RFNG, LARP6, LRRC17, CDK15, FAM20C, PCDHGB3, LGALS1, TPM4, CPED1, BACE1, PDE7B, WLS, TBX3, MAGED1, GALNT5, TCEAL7, FAP, SGCB,
ZBTB47, RP11-804M7.1, ANKLE2, CYB5R2, GREM1, GPX8, TSHZ3, CNRIP1, CTD-2192J16.22, ARHGEF40, ZNF747, AHRR, LOX, ATF1, FKBP10, PRSS12, RP11-730A19.5, RPL6P27, LONP2, CSPG4, FBN2, COL4A2, RPS23P7, FZD7, SEC63,
FBXL7, AP4M1, TPM2, PGM5P4, ZNF74, NPAP1P3, CTC-260F20.3, PLIN3, F2R, ZNF746, EIF2AK4, HOXB3, CLIC4, CLDN11, PDCD6IPP2, PLOD1, HSPA4L, CHAC1, PAMR1, MMP14, ADAMTS5, GYG1, CLIP2, HIC1, SNX18
